# 2-oxobutyrate biosynthetic process

Organism: Canis lupus familiaris
Source: Gene Ontology annotations
Aspect: biological process
Evidence codes: IEA electronic annotation

The chemical reactions and pathways resulting in the formation of 2-oxobutyrate, the anion of the organic acid 2-oxobutyric acid, which contains a ketone group on carbon 2.

Genes annotated directly (1):
- THNSL2 (threonine synthase like 2): involved in, IEA

Identifier: GO:0046360
Synonyms: 2-oxobutyrate anabolism; 2-oxobutyrate biosynthesis; 2-oxobutyrate formation; 2-oxobutyrate synthesis; alpha-ketobutyrate biosynthesis; alpha-ketobutyrate biosynthetic process
Parent terms: is a short-chain fatty acid biosynthetic process
